Organism: Candida albicans SC5314
Source: Gene Ontology annotations
Aspect: molecular function
Evidence codes: IBA biological aspect of ancestor; IEA electronic annotation

Genes annotated directly (3):
- CAALFM_C302760CA (uncharacterized protein): enables, IBA
- CAALFM_C303830WA (peptidylprolyl isomerase): enables, IEA
- RRD1 (peptidylprolyl isomerase): enables, IEA

Further genes annotated to more specific terms (4):
- PSY2 (Psy2p)
- RTS1
- SAP190
- TIP41 (Tip41p)

GO term: phosphatase activator activity
Binds to and increases the activity of a phosphatase.
Identifier: GO:0019211
Parent terms: is a enzyme activator activity; is a phosphatase regulator activity
Child terms with annotated genes: protein phosphatase activator activity (6)
